positive regulation of transmembrane transport
Homo sapiens, Harmonizome dataset GO Biological Process Annotations

Any process that activates or increases the frequency, rate or extent of the directed movement of a solute from one side of a membrane to the other. (Gene Ontology, GO_0034764)

Link: http://amigo.geneontology.org/amigo/term/GO:0034764
Set type: biological process
Association: gene-biological process associations from curated gene annotations
Measurement: association by literature curation

Genes (81):
- ACSL6 (acyl-CoA synthetase long chain family member 6)
- ACTN2 (actinin alpha 2)
- ACTN4 (actinin alpha 4)
- ADRB1 (adrenoceptor beta 1)
- AKAP6 (A-kinase anchoring protein 6)
- AKAP9 (A-kinase anchoring protein 9)
- ANK2 (ankyrin 2)
- ANK3 (ankyrin 3)
- ASIC2 (acid sensing ion channel subunit 2)
- ATP1B1 (ATPase Na+/K+ transporting subunit beta 1)
- ATP1B2 (ATPase Na+/K+ transporting subunit beta 2)
- ATP1B3 (ATPase Na+/K+ transporting subunit beta 3)
- AZIN1 (antizyme inhibitor 1)
- AZIN2 (antizyme inhibitor 2)
- CA2 (carbonic anhydrase 2)
- CASK (calcium/calmodulin dependent serine protein kinase)
- CCL2 (C-C motif chemokine ligand 2)
- CCL3 (C-C motif chemokine ligand 3)
- CFTR (CF transmembrane conductance regulator)
- CHP1 (calcineurin like EF-hand protein 1)
- CRACR2A (calcium release activated channel regulator 2A)
- CRH (corticotropin releasing hormone)
- CTSS (cathepsin S)
- CXCL12 (C-X-C motif chemokine ligand 12)
- DMD (dystrophin)
- DPP6 (dipeptidyl peptidase like 6)
- DRD4 (dopamine receptor D4)
- EDN3 (endothelin 3)
- FXYD1 (FXYD domain containing ion transport regulator 1)
- GAL (galanin and GMAP prepropeptide)
- GALR2 (galanin receptor 2)
- GCG (glucagon)
- GLRX (glutaredoxin)
- GRM6 (glutamate metabotropic receptor 6)
- GSTM2 (glutathione S-transferase mu 2)
- GSTO1 (glutathione S-transferase omega 1)
- HAP1 (huntingtin associated protein 1)
- HTT (huntingtin)
- IKBKB (inhibitor of nuclear factor kappa B kinase subunit beta)
- JPH2 (junctophilin 2)
- KCNE1 (potassium voltage-gated channel subfamily E regulatory subunit 1)
- KCNE5 (potassium voltage-gated channel subfamily E regulatory subunit 5)
- KCNH2 (potassium voltage-gated channel subfamily H member 2)
- KCNJ11 (potassium inwardly rectifying channel subfamily J member 11)
- KCNJ2 (potassium inwardly rectifying channel subfamily J member 2)
- KCNQ1 (potassium voltage-gated channel subfamily Q member 1)
- LGALS3 (galectin 3)
- NEDD4L (NEDD4 like E3 ubiquitin protein ligase)
- NKX2-5 (NK2 homeobox 5)
- NLGN3 (neuroligin 3)
- NOS1 (nitric oxide synthase 1)
- NOS1AP (nitric oxide synthase 1 adaptor protein)
- NPPA (natriuretic peptide A)
- PARK7 (Parkinsonism associated deglycase)
- PDCD5 (programmed cell death 5)
- PDGFB (platelet derived growth factor subunit B)
- PDGFRB (platelet derived growth factor receptor beta)
- PDZK1 (PDZ domain containing 1)
- PKD2 (polycystin 2, transient receptor potential cation channel)
- PLCG2 (phospholipase C gamma 2)
- RELN (reelin)
- RNF207 (ring finger protein 207)
- RYR2 (ryanodine receptor 2)
- S100A1 (S100 calcium binding protein A1)
- SHANK3 (SH3 and multiple ankyrin repeat domains 3)
- SLC26A6 (solute carrier family 26 member 6)
- SLC34A1 (solute carrier family 34 member 1)
- SLC9A1 (solute carrier family 9 member A1)
- STC1 (stanniocalcin 1)
- STIM1 (stromal interaction molecule 1)
- STIM2 (stromal interaction molecule 2)
- TCAF1 (TRPM8 channel associated factor 1)
- TESC (tescalcin)
- TRDN (triadin)
- TRPC6 (transient receptor potential cation channel subfamily C member 6)
- TRPV2 (transient receptor potential cation channel subfamily V member 2)
- TRPV3 (transient receptor potential cation channel subfamily V member 3)
- UCN (urocortin)
- WNK2 (WNK lysine deficient protein kinase 2)
- WNK3 (WNK lysine deficient protein kinase 3)
- ZP3 (zona pellucida glycoprotein 3)
